Organism: Bos taurus
Source: Gene Ontology annotations
Aspect: molecular function
Evidence codes: IBA biological aspect of ancestor; IEA electronic annotation; ISS sequence or structural similarity

Genes annotated directly (1):
- APIP (APAF1 interacting protein): enables, IEA; ISS; IBA

GO term: methylthioribulose 1-phosphate dehydratase activity
Catalysis of the reaction: S-methyl-5-thio-D-ribulose 1-phosphate = 5-(methylthio)-2,3-dioxopentyl phosphate + H2O.
Identifier: GO:0046570
Synonyms: 5-methylthioribulose-1-phosphate 4-dehydratase activity; methylthioribulose-1-phosphate dehydratase activity; S-methyl-5-thio-D-ribulose-1-phosphate hydro-lyase activity; S-methyl-5-thio-D-ribulose-1-phosphate hydro-lyase[5-(methylthio)-2,3-dioxopentyl-phosphate-forming]
Parent terms: is a hydro-lyase activity
